inositol-1,3,4-trisphosphate 6-kinase activity
Canis lupus familiaris, Gene Ontology annotations

Catalysis of the reaction: 1D-myo-inositol 1,3,4-trisphosphate + ATP = 1D-myo-inositol 1,3,4,6-tetrakisphosphate + ADP + H+.

Identifier: GO:0052725
Synonyms: inositol 1,3,4-trisphosphate 6-kinase activity
Parent terms: is a inositol trisphosphate kinase activity
Aspect: molecular function
Evidence codes: IBA biological aspect of ancestor; IEA electronic annotation

Genes annotated directly (1):
- ITPK1 (inositol-tetrakisphosphate 1-kinase): enables, IEA; IBA
